abnormal Bowman membrane morphology
Mus musculus, Mouse Genome Informatics, Mammalian Phenotype annotations of single-gene genotypes

any structural anomaly of the layer of acellular matrix that lies beneath the corneal epithelium and above the corneal stroma, consists of randomly arranged collagen fibers in a condensed bed of intercellular substance, and provides stability and strength to the cornea

Identifier: MP:0008521
Synonyms: abnormal Bowman's membrane
Parent terms: is a abnormal cornea morphology

Genes whose perturbation gives this phenotype (1):
- Pax6 (paired box 6): Pax6<Sey-Neu>/Pax6<+> PMID:12714618
